Organism: Homo sapiens
Source: miEAA, GO Annotations indirect mature

microRNAs (8):
hsa-miR-142-3p, hsa-miR-186-5p, hsa-miR-193b-3p, hsa-miR-34a-5p, hsa-miR-5700, hsa-miR-574-5p, hsa-miR-6867-5p, hsa-miR-92b-3p

microRNA set: oxidized DNA binding (GO:0032356)
